Organism: Mus musculus
Source: CellMarker 2.0
Tissue: Brain
Condition: Supratentorial Primitive Neuroectodermal Tumor

Marker genes (5):
- Cd24a (CD24a antigen): experiment (PMID 24470556)
- Cd44 (CD44 antigen): experiment (PMID 24470556)
- Fut4 (fucosyltransferase 4): reported as CD15; experiment (PMID 24470556)
- Kit (Kit proto-oncogene receptor tyrosine kinase): reported as CD117; experiment (PMID 24470556)
- Prom1 (prominin 1): reported as CD133; experiment (PMID 24470556)

Cell type: Cancer stem cell, Brain, Supratentorial Primitive Neuroectodermal Tumor
Papers: A patient tumor-derived orthotopic xenograft mouse model replicating the group 3 supratentorial primitive neuroectodermal tumor in children. Neuro-oncology 2014 (PMID 24470556)
